# cone-rod dystrophy 3

Organism: Danio rerio
Source: Alliance of Genome Resources disease annotations
Evidence codes: IEA electronic annotation

A cone-rod dystrophy that has material basis in homozygous or compound heterozygous mutation in the ABCA4 gene on chromosome 1p22.

Associated genes (2):
- abca4b (ATP binding cassette subfamily A member 4b): implicated via orthology, IEA based on ABCA4 (Hsa), Abca4 (Mmu)
- abca4a (ATP binding cassette subfamily A member 4a): implicated via orthology, IEA based on ABCA4 (Hsa), Abca4 (Mmu)

Identifier: DOID:0111013
Synonyms: CORD3
Parent terms: is a cone-rod dystrophy
